Organism: Mus musculus
Source: Gene Ontology annotations
Aspect: biological process
Evidence codes: IEA electronic annotation; IMP mutant phenotype; ISO sequence orthology; ISS sequence or structural similarity

Genes annotated directly (7):
- Tcirg1 (T cell, immune regulator 1, ATPase, H+ transporting, lysosomal V0 protein A3): acts upstream of or within, IMP PMID:19549681
- Slamf8 (SLAM family member 8): acts upstream of or within, IMP PMID:22593622
- Rab20 (RAB20, member RAS oncogene family): involved in, ISS; IEA; ISO
- Rab38 (RAB38, member RAS oncogene family): involved in, ISS; IEA; ISO
- Rab7 (RAB7, member RAS oncogene family): involved in, ISS; ISO
- Slc4a7 (solute carrier family 4, sodium bicarbonate cotransporter, member 7): involved in, ISO
- Rab39a (RAB39A, member RAS oncogene family): involved in, ISS; IEA; ISO

GO term: phagosome acidification
Any process that reduces the pH of the phagosome, corresponding to an increase in hydrogen ion concentration.
Identifier: GO:0090383
Synonyms: phagosomal acidification
Parent terms: is a intracellular pH reduction; part of phagosome maturation
